Organism: Mus musculus
Source: miEAA, KEGG mature

microRNAs (150):
mmu-let-7b-5p, mmu-let-7i-5p, mmu-miR-10a-5p, mmu-miR-10b-5p, mmu-miR-1187, mmu-miR-1195, mmu-miR-1198-5p, mmu-miR-1199-5p, mmu-miR-122-5p, mmu-miR-124-3p, mmu-miR-127-3p, mmu-miR-129-1-3p, mmu-miR-129-2-3p, mmu-miR-129-5p, mmu-miR-134-5p, mmu-miR-139-5p, mmu-miR-142a-3p, mmu-miR-146a-5p, mmu-miR-146b-5p, mmu-miR-149-5p, mmu-miR-155-5p, mmu-miR-15a-5p, mmu-miR-17-5p, mmu-miR-181b-5p, mmu-miR-185-5p,
mmu-miR-188-3p, mmu-miR-1896, mmu-miR-1931, mmu-miR-1943-5p, mmu-miR-1946a, mmu-miR-1946b, mmu-miR-1954, mmu-miR-1a-3p, mmu-miR-1b-5p, mmu-miR-206-3p, mmu-miR-2136, mmu-miR-223-3p, mmu-miR-23a-5p, mmu-miR-24-3p, mmu-miR-291b-3p, mmu-miR-297a-5p, mmu-miR-297b-3p, mmu-miR-297b-5p, mmu-miR-297c-5p, mmu-miR-298-5p, mmu-miR-3057-3p, mmu-miR-3058-5p, mmu-miR-3064-5p, mmu-miR-3065-5p, mmu-miR-3066-5p,
mmu-miR-3068-5p, mmu-miR-3075-5p, mmu-miR-3077-3p, mmu-miR-3079-5p, mmu-miR-3082-5p, mmu-miR-3085-3p, mmu-miR-3087-3p, mmu-miR-3089-5p, mmu-miR-3095-5p, mmu-miR-3097-3p, mmu-miR-30e-5p, mmu-miR-3106-5p, mmu-miR-324-3p, mmu-miR-328-3p, mmu-miR-329-3p, mmu-miR-331-3p, mmu-miR-335-5p, mmu-miR-339-5p, mmu-miR-340-5p, mmu-miR-346-5p, mmu-miR-3470b, mmu-miR-3471, mmu-miR-3473a, mmu-miR-3473d, mmu-miR-3475-3p,
mmu-miR-34a-5p, mmu-miR-34b-5p, mmu-miR-34c-5p, mmu-miR-3572-3p, mmu-miR-362-3p, mmu-miR-362-5p, mmu-miR-378a-3p, mmu-miR-381-3p, mmu-miR-3971, mmu-miR-410-5p, mmu-miR-434-3p, mmu-miR-449a-5p, mmu-miR-449b, mmu-miR-449c-5p, mmu-miR-453, mmu-miR-466a-3p, mmu-miR-466a-5p, mmu-miR-466b-3p, mmu-miR-466c-3p, mmu-miR-466d-3p, mmu-miR-466d-5p, mmu-miR-466e-3p, mmu-miR-466e-5p, mmu-miR-466f-3p, mmu-miR-466g,
mmu-miR-466h-3p, mmu-miR-466i-3p, mmu-miR-466i-5p, mmu-miR-466k, mmu-miR-466l-3p, mmu-miR-466l-5p, mmu-miR-466m-3p, mmu-miR-466n-3p, mmu-miR-466o-3p, mmu-miR-466p-3p, mmu-miR-466p-5p, mmu-miR-467f, mmu-miR-467g, mmu-miR-486a-5p, mmu-miR-486b-5p, mmu-miR-487b-3p, mmu-miR-503-5p, mmu-miR-5046, mmu-miR-5101, mmu-miR-5106, mmu-miR-511-3p, mmu-miR-511-5p, mmu-miR-5113, mmu-miR-5114, mmu-miR-5119,
mmu-miR-5125, mmu-miR-5133, mmu-miR-5135, mmu-miR-532-5p, mmu-miR-539-3p, mmu-miR-541-5p, mmu-miR-546, mmu-miR-665-3p, mmu-miR-669b-5p, mmu-miR-669f-3p, mmu-miR-669m-3p, mmu-miR-674-5p, mmu-miR-690, mmu-miR-706, mmu-miR-709, mmu-miR-717, mmu-miR-759, mmu-miR-760-5p, mmu-miR-7a-5p, mmu-miR-7b-5p, mmu-miR-804, mmu-miR-876-5p, mmu-miR-882, mmu-miR-9-5p, mmu-miR-98-5p

microRNA set: Cytosolic DNA-sensing pathway
